# TG(18:3(9Z,12Z,15Z)/22:5(4Z,7Z,10Z,13Z,16Z)/20:5(5Z,8Z,11Z,14Z,17Z))

Organism: Homo sapiens
Source: Harmonizome dataset HMDB Metabolites of Enzymes
Set type: metabolite
Association: protein-metabolite associations by manual literature curation
Measurement: association by literature curation

Genes (34):
- APOA1 (apolipoprotein A1)
- APOA4 (apolipoprotein A4)
- APOA5 (apolipoprotein A5)
- APOB (apolipoprotein B)
- APOC3 (apolipoprotein C3)
- APOE (apolipoprotein E)
- CD36 (CD36 molecule (CD36 blood group))
- CEL (carboxyl ester lipase)
- CES1 (carboxylesterase 1)
- CETP (cholesteryl ester transfer protein)
- CPT1A (carnitine palmitoyltransferase 1A)
- CPT1B (carnitine palmitoyltransferase 1B)
- CPT2 (carnitine palmitoyltransferase 2)
- DGAT1 (diacylglycerol O-acyltransferase 1)
- DGAT2 (diacylglycerol O-acyltransferase 2)
- LIPA (lipase A, lysosomal acid type)
- LIPC (lipase C, hepatic type)
- LIPE (lipase E, hormone sensitive type)
- LIPF (lipase F, gastric type)
- LIPG (lipase G, endothelial type)
- LPL (lipoprotein lipase)
- MGLL (monoglyceride lipase)
- MOGAT1 (monoacylglycerol O-acyltransferase 1)
- MOGAT2 (monoacylglycerol O-acyltransferase 2)
- MOGAT3 (monoacylglycerol O-acyltransferase 3)
- MTTP (microsomal triglyceride transfer protein)
- P4HB (prolyl 4-hydroxylase subunit beta)
- PLB1 (phospholipase B1)
- PNLIP (pancreatic lipase)
- PNLIPRP1 (pancreatic lipase related protein 1)
- PNLIPRP2 (pancreatic lipase related protein 2 (gene/pseudogene))
- PNPLA3 (patatin like domain 3, 1-acylglycerol-3-phosphate O-acyltransferase)
- PNPLA4 (patatin like domain 4, phospholipase and triacylglycerol lipase)
- SLC27A1 (solute carrier family 27 member 1)

Link: http://www.hmdb.ca/metabolites/HMDB55305
